Organism: Candida parapsilosis CDC317
Source: Gene Ontology annotations
Aspect: molecular function
Evidence codes: IEA electronic annotation

Genes annotated directly (1):
- BNI1 (formin): enables, IEA

GO term: F-bar domain binding
Binding to an F-BAR domain of a protein, a domain of about 60 residues that occurs in a wide range of cytoskeletal proteins.
Identifier: GO:1990808
Parent terms: is a protein domain specific binding
